Sjogren-Larsson syndrome
Homo sapiens, DISEASES (Jensen lab), knowledge channel; confidence from 1 to 5

A syndrome that is characterized by ichthyosis, mental retardation, spastic paraparesis, macular dystrophy, and leukoencephalopathy, and has material basis in autosomal recessive inheritance of homozygous or compound heterozygous mutation in the aldehyde dehydrogenase 3 family member A2 (ALDH3A2) gene, which encodes fatty aldehyde dehydrogenase, on chromosome 17p11.

Identifier: DOID:14501
Synonyms: ALDH3A2-RELATED CONDITION; ALDH3A2-RELATED DISORDERS; congenital icthyosis, mental retardation, spasticity syndrome; FALDH deficiency; fatty acid alcohol oxidoreductase deficiency; Fatty Alcohol:NAD+ Oxidoreductase Deficiency
Parent terms: is a autosomal recessive disease; is a ichthyosis; is a syndrome; is a Genetic Skin Diseases; is a lipid storage disease

Genes annotated directly (1):
- ALDH3A2 (aldehyde dehydrogenase 3 family member A2): confidence 5, MedlinePlus
